# vascular endothelial growth factor signaling pathway

Organism: Mus musculus
Source: Gene Ontology annotations
Aspect: biological process
Evidence codes: IBA biological aspect of ancestor; IDA direct assay; IEA electronic annotation; IMP mutant phenotype; ISO sequence orthology; ISS sequence or structural similarity

The series of molecular signals initiated by vascular endothelial growth factor (VEGF) binding its receptor on the surface of the target cell, and ending with the regulation of a downstream cellular process, e.g. transcription.

Genes annotated directly (20):
- Fam222a (family with sequence similarity 222, member A): acts upstream of or within, IMP PMID:37942611
- Fbxw7as1 (F-box and WD-40 domain protein 7 antisense transcript 1): involved in, ISO
- Flt1 (FMS-like tyrosine kinase 1): involved in, IEA
- Flt4 (FMS-like tyrosine kinase 4): involved in, ISS; IEA; ISO
- Foxc1 (forkhead box C1): involved in, IMP PMID:22171010
- Gab1 (growth factor receptor bound protein 2-associated protein 1): involved in, IDA (occurs in aortic endothelial cell; part of positive regulation of blood vessel endothelial cell migration) PMID:17178724; IEA; ISO
- Hspa12b (heat shock protein family A (Hsp70) member 12B): acts upstream of or within, IMP (occurs in lung) PMID:26428851
- Kdr (kinase insert domain protein receptor): involved in, IDA (part of positive regulation of cell migration involved in sprouting angiogenesis) PMID:20660291; IEA; ISO
- Myo1c (myosin IC): involved in, ISO
- Nrp1 (neuropilin 1): involved in, IEA
- Nrp2 (neuropilin 2): involved in, IEA
- Nus1 (NUS1 dehydrodolichyl diphosphate synthase subunit): involved in, IEA; ISO
- Pgf (placental growth factor): involved in, IBA
- Pik3ca (phosphatidylinositol-4,5-bisphosphate 3-kinase catalytic subunit alpha): involved in, IEA; ISO
- Pik3cd (phosphatidylinositol-4,5-bisphosphate 3-kinase catalytic subunit delta): involved in, ISO
- Rela (Rela proto-oncogene, NFKB subunit): involved in, IEA; ISO
- Vegfa (vascular endothelial growth factor A): involved in, IBA; IEA; ISO
- Vegfb (vascular endothelial growth factor B): involved in, IBA; ISO
- Vegfc (vascular endothelial growth factor C): involved in, IBA; IEA; ISO
- Vegfd (vascular endothelial growth factor D): involved in, IBA

Further genes annotated to more specific terms (2):
Pdgfra Pdgfrb

Identifier: GO:0038084
Synonyms: vascular endothelial growth factor signalling pathway; VEGF signaling; VEGF-activated signaling pathway
Parent terms: is a cell surface receptor protein tyrosine kinase signaling pathway; part of cellular response to vascular endothelial growth factor stimulus
Child terms with annotated genes: VEGF-activated platelet-derived growth factor receptor signaling pathway (3); positive regulation of cell migration by vascular endothelial growth factor signaling pathway (1); VEGF-activated neuropilin signaling pathway (2)
